Organism: Homo sapiens
Source: DisGeNET, all sources
Class: Finding

Score 0.1 to 0.3 (10):
GCK INS PDX1 KCNJ11 ABCC8 CNTNAP1 SEPSECS OTUD6B PALB2 ARX

Disease: Limb joint contracture
UMLS: C1969879
